# Drug Overdose

Organism: Homo sapiens
Source: Rat Genome Database disease ontology annotations
Evidence codes: EXP inferred from experiment; IAGP association of genotype and phenotype; ISO sequence orthology

Accidental or deliberate use of a medication or street drug in excess of normal dosage.

Genes annotated directly (7):
- ABCB1 (ATP binding cassette subfamily B member 1): susceptibility, IAGP PMID:23515680
- AGT (angiotensinogen): EXP from CTD PMID:8527259
- AVP (arginine vasopressin): EXP from CTD PMID:11914425
- CYP2B6 (cytochrome P450 family 2 subfamily B member 6): susceptibility, IAGP PMID:28184434
- CYP2D6 (cytochrome P450 family 2 subfamily D member 6 (gene/pseudogene)): susceptibility, IAGP PMID:15349706
- GRM1 (glutamate metabotropic receptor 1): ameliorates, ISO PMID:19936864
- GRM5 (glutamate metabotropic receptor 5): ameliorates, ISO PMID:19936864

Identifier: DOID:9001189
Synonyms: Drug Overdoses
Parent terms: is a drug dependence
